Gene set: Renal Glomerulus Fibrosis MP:0011377
Species: Mus musculus
Database: Enrichr library MGI Mammalian Phenotype Level 4 2024
Set type: genes associated with a phenotype
Resource: http://www.informatics.jax.org/

Genes (10):
- REN
- Nos3 (nitric oxide synthase 3, endothelial cell)
- Ptgs2 (prostaglandin-endoperoxide synthase 2)
- Clu (clusterin)
- Tnfrsf13b (tumor necrosis factor receptor superfamily, member 13b)
- Col4a3 (collagen, type IV, alpha 3)
- Rrm2b (ribonucleotide reductase M2 B (TP53 inducible))
- Mas1 (MAS1 proto-oncogene, G protein-coupled receptor)
- Nphs1 (nephrosis 1, nephrin)
- Fgl2 (fibrinogen-like protein 2)
